Organism: Homo sapiens
Source: miEAA, miRTarBase mature

microRNAs (9):
- hsa-miR-1289
- hsa-miR-139-5p
- hsa-miR-211-3p
- hsa-miR-218-5p
- hsa-miR-3909
- hsa-miR-4270
- hsa-miR-4441
- hsa-miR-6754-5p
- hsa-miR-6852-3p

microRNA set: FNBP4
